Autosomal Recessive Primary Microcephaly
Homo sapiens, DisGeNET, curated associations

UMLS: C3711387
Class: Disease or Syndrome

Associated genes (22):
- ASPM (assembly factor for spindle microtubules): score 0.70; GENOMICS_ENGLAND, ORPHANET; 0 papers
- CDK5RAP2 (CDK5 regulatory subunit associated protein 2): score 0.69; GENOMICS_ENGLAND, ORPHANET; 0 papers
- MCPH1 (microcephalin 1): score 0.50; ORPHANET; 0 papers
- STIL (STIL centriolar assembly protein): score 0.44; ORPHANET; 0 papers
- CPAP (centrosome assembly and centriole elongation protein): score 0.43; ORPHANET; 0 papers
- CIT (citron rho-interacting serine/threonine kinase): score 0.40; ORPHANET; 1 papers
- WDR62 (WD repeat domain 62): score 0.40; ORPHANET; 0 papers
- CEP152 (centrosomal protein 152): score 0.32; ORPHANET; 0 papers
- KNL1 (kinetochore scaffold 1): score 0.32; ORPHANET; 0 papers
- SASS6 (SAS-6 centriolar assembly protein): score 0.32; ORPHANET; 1 papers
- CDK6 (cyclin dependent kinase 6): score 0.31; ORPHANET; 1 papers
- CEP135 (centrosomal protein 135): score 0.31; ORPHANET; 0 papers
- KIF14 (kinesin family member 14): score 0.31; ORPHANET; 1 papers
- ANKLE2 (ankyrin repeat and LEM domain containing 2): score 0.31; ORPHANET; 1 papers
- TRAPPC14 (trafficking protein particle complex subunit 14): score 0.31; ORPHANET; 1 papers
- CEP63 (centrosomal protein 63): score 0.31; ORPHANET; 0 papers
- PHC1 (polyhomeotic homolog 1): score 0.30; ORPHANET; 0 papers
- TAF13 (TATA-box binding protein associated factor 13): score 0.30; ORPHANET; 1 papers
- COPB2 (coat protein complex I subunit beta 2): score 0.30; ORPHANET; 1 papers
- NCAPD3 (non-SMC condensin II complex subunit D3): score 0.30; ORPHANET; 1 papers
- PYCR2 (pyrroline-5-carboxylate reductase 2): score 0.30; ORPHANET; 1 papers
- MFSD2A (MFSD2 lysolipid transporter A, lysophospholipid): score 0.30; ORPHANET; 2 papers
